Gene class: Skin - Smooth muscle cells (cell type enriched in tissue)
Species: Homo sapiens
Database: Human Protein Atlas

Genes (32):
ACTA1, ACTA2, ACTC1, ACTG2, ADRA1A, ALDH1B1, ASB2, CASQ2, CHD5, CMTM5, CNN1, CSMD1, DES, FBXL22, FLNC, GABBR2, HSD17B6, ITGA8, JPH2, KCNH2, MYH11, MYL9, MYOCD, NPAS4, PCP4,
PDLIM3, PNCK, POPDC2, RASL12, REEP1, SPEGNB, TPM2
